DCTN4
Homo sapiens, miEAA, NPInter mature

microRNAs (55):
- hsa-miR-3169
- hsa-miR-7153-5p
- hsa-miR-26a-2-3p
- hsa-miR-186-3p
- hsa-miR-610
- hsa-miR-30b-3p
- hsa-miR-3117-3p
- hsa-miR-505-3p
- hsa-miR-1297
- hsa-miR-182-3p
- hsa-miR-548q
- hsa-miR-1272
- hsa-miR-10a-3p
- hsa-miR-27b-3p
- hsa-miR-376c-3p
- hsa-miR-30c-1-3p
- hsa-miR-96-5p
- hsa-miR-143-3p
- hsa-miR-30a-3p
- hsa-miR-2110
- hsa-miR-548g-3p
- hsa-miR-30d-3p
- hsa-miR-335-3p
- hsa-miR-532-3p
- hsa-miR-609
- hsa-miR-4276
- hsa-miR-425-3p
- hsa-miR-146b-5p
- hsa-miR-126-3p
- hsa-miR-1915-3p
- hsa-miR-452-3p
- hsa-miR-30e-3p
- hsa-miR-7-1-3p
- hsa-miR-16-2-3p
- hsa-miR-1248
- hsa-miR-26b-3p
- hsa-miR-222-3p
- hsa-miR-149-3p
- hsa-miR-339-3p
- hsa-miR-10b-3p
- hsa-miR-1271-3p
- hsa-miR-1303
- hsa-miR-556-3p
- hsa-miR-378a-5p
- hsa-miR-3161
- hsa-miR-1253
- hsa-miR-217-5p
- hsa-miR-7-2-3p
- hsa-miR-3132
- hsa-miR-3183
- hsa-miR-363-3p
- hsa-miR-496
- hsa-miR-802
- hsa-miR-338-3p
- hsa-miR-127-3p
